Organism: Dictyostelium discoideum
Source: Gene Ontology annotations
Aspect: biological process
Evidence codes: IMP mutant phenotype

Genes annotated directly (5):
- DDB_G0275795 (PH domain-containing protein): involved in, IMP PMID:35379834
- DDB_G0282233 (hypothetical protein): acts upstream of or within, IMP PMID:27170354
- DDB_G0282575 (RabGAP/TBC domain-containing protein): involved in, IMP PMID:35379834
- rab5A (Rab GTPase): involved in, IMP PMID:35379834
- rab7A (Rab GTPase): acts upstream of or within, IMP PMID:11559753 | involved in, IMP PMID:35379834

GO term: regulation of phagosome maturation
Any process that modulates the frequency, rate or extent of phagosome maturation.
Identifier: GO:1905162
Parent terms: is a regulation of organelle organization
Regulates: regulates phagosome maturation
